# Brachydactyly dwarfism mental retardation

Organism: Homo sapiens
Source: Enrichr library Rare Diseases AutoRIF ARCHS4 Predictions
Set type: genes associated with a disease
Resource: https://amp.pharm.mssm.edu/geneshot/

Genes (200):
ZBED10P, EIF1AX, CCT6A, PSMD2, SLC16A1, WDR5, SKA3, ENO1, CKS1B, IPO5, CKAP5, HNRNPF, PCNA, XRCC5, PPP1R14B, SPAG5, CCT7, GPX8, XPOT, DHX9, TSR1, PSMD11, SSRP1, CCT4, DDX21,
GINS2, CTPS1, GART, WDHD1, BIRC5, CEP55, MSH2, MCM2, UBE2T, FEN1, NONO, MRPL37, NUP205, MCM10, STIP1, CDCA2, PA2G4, XRCC6, NCAPG, GAPDH, IPO7, CDC25C, RAN, POC1A, RAD51AP1,
CDCA8, CSE1L, EIF5A, CIP2A, EIF2S1, NME2, RRAS2, LRRC59, NCAPG2, NDC1, MELK, MTHFD2, PPAT, INCENP, SUPT16H, CCT5, MYBL2, DIAPH3, CDCA5, FANCI, BUB1B, PPM1G, TNFRSF12A, TK1, ILF2,
PHB1, RACGAP1, PLK4, CALU, LARP1, HSPA8, GMNN, GNPNAT1, SYNCRIP, BUB3, RRP1B, G3BP1, MCM3, PAICS, RAB34, PKM, CDK1, CENPN, TUBB, ANLN, CCT2, TPX2, H2AZ1, SLC25A5, SPDL1,
CDC20, HSPD1, CDC123, GTPBP4, ZWINT, CCDC86, NCAPD2, NCAPH, KIF2C, TRIP13, ACLY, GARS1, RRM1, SAE1, PBK, PARP1, AP2M1, CCNA2, KIRREL1, KPNA2, SNRPB, DTL, PLK1, KIF14, MCM4,
ARHGAP11A, NUSAP1, TCF19, CCT8, LDHB, AURKB, HJURP, RCC1, KARS1, SMC2, CDC25A, VCP, CDC6, DEPDC1, RRM2, KIF23, LMNB2, KIF4A, IARS1, DSCC1, KIF11, PRC1, HSP90AB1, TMPO, MIS18A,
CDKN3, ETF1, BUB1, EIF3B, CTNNAL1, GINS1, HMGB3, PPIA, FOXM1, SHCBP1, TUBB6, ICMT, EIF4G1, RAD18, MAD2L1, KIFC1, NAA50, EXO1, VCL, CCNB2, PSAT1, TUBG1, PGAM1, ABCE1, PRDX1,
SACK1D, NOLC1, KIF20A, SMC4, MCM7, IQGAP3, NPM1, SERBP1, NME1, WWC2, RFWD3, IMPDH2, CCT3, ECT2, RFC3, AHCY, MTHFD1, EPRS1, CLIC4, TUBA1B, TARS1, CCNB1, PRPS1, SF3A3, KPNB1
